Organism: Homo sapiens
Source: ChEA3 tissue library, innate immunity
Content: genes co-expressed with the factor in samples of this tissue

Co-expressed genes (300):
TNRC18, CERK, RASSF2, RGL2, NCOR2, ANKRD13D, EXOC3, KDM2B, PLEC, PPP1R9B, ACIN1, MAPK8IP3, RASAL1, GRAMD4, NISCH, NFKBID, TRAK1, FMNL1, FOXJ2, MAEA, XYLT1, RARA, MAP3K14, GIGYF1, ZXDC,
PITPNM1, ARRDC2, HOMER2, GZF1, LPIN2, GRK2, RREB1, LMTK1, HDAC5, AKNA, PPFIBP2, CSNK1G2, TTC7A, MNT, LDB1, TNFRSF11A, ZBTB46, CCDC88B, USP4, RP11-1K3.1, AP2A2, KLF13, CABIN1, ZNF646, WDR33,
WIPF1, PBX2, MAN2A2, ICOSLG, FLYWCH1, CST7, AHRR, ARL4C, CC2D1A, ARHGAP45, MOB3A, ANKHD1, RXRA, ZFP36L1, TLE3, TNK2, SSH1, SLC7A8, AUH, MOCOS, SSH3, MGRN1, USP20, DCAF15, ZMIZ1,
LYL1, EEIG2, LRP5L, PLCB3, SUPT6H, RTL5, MYZAP, THOC1, SETD1B, ZER1, CTBP1, APPL2, LPAR6, CMIP, MTHFR, NET1, KIAA1671, EPN1, C15orf62, DENND4B, ZNF862, CRTC1, SIN3B, CIC, BAHD1,
EEPD1, C3orf62, UBN1, RP11-136C24.3, FBRS, CTTNBP2, UBE2R2, SEC16A, SATB1, RNF166, CSNK1D, FOXN3, LINGO3, NAB2, SH3PXD2A, ERCC6, EDC4, CNPPD1, MAZ, TAB1, ZNF641, TADA2B, SEC14L1, TBL1X, TRIM8,
PPP1R21, IKBKB, PACS1, PKN1, ATXN2L, ARID1A, STK4, PPP3R1, MAP3K12, PELI2, PRR12, SLX4, CASKIN2, MYO9B, MMP25, GOLGA8K, FREY1, PPM1F, AVPR2, TSSK4, SH2B3, RNF44, DNAJC5, MKNK2, LRP5,
DNMBP, GNAQ, TBC1D8, CCNY, VPS37B, WIPI2, SF3A1, GNAI2, ZBTB7B, RFX1, PPM1L, DOK2, SULF2, NUDT19P3, TATDN2, FAM193A, GPR160, REPS2, AGAP9, IFFO1, TRERF1, SNAPC4, SPINT2, MBD1, SIPA1L3,
HNRNPUL2, YPEL5, BAIAP2, SETD1A, TBC1D13, MLLT10, TADA3, SUPT5H, SIK2, TSHZ1, KCNK13, ERF, U2AF2, FP325331.1, APBB3, TPCN1, MAML1, SUFU, YPEL4, AHR, TCAP, ABHD17A, CHN2, IQCE, ERCC5,
THNSL2, PACS2, GRK3, FCHSD1, FHOD1, KATNIP, PELI3, CYTIP, ZNF609, ZDHHC7, ATXN7L3, NEURL4, DAGLB, LY6G5B, IL17REL, CD1E, GDPD3, GASK1A, IRF2BP2, RBM33, SH2B1, TPD52L2, MED12, CEBPA, APMAP,
AC008746.10, DPP9, NOP53, IL13RA1, MALT1, CD86, SAMD1, ZNF865, USH1G, SPEN, CLDN15, KLF11, PREX1, PCBP1, PTPRO, CXCR4, RBPJ, KLHL17, TIFAB, RCOR1, SLC44A1, BICRA, PRR14, INKA2, BRF1,
MARF1, TSPOAP1, TAF4, SIAH1, RAP2B, PLXNB2, DENND1C, MTMR10, FAM78A, ZDHHC18, DNMT3L, CD1B, GPR45, ID2, CRTC2, SNRNP70, SH3TC1, CD74, IGIP, AP1B1, CAMK1D, PALLD, LRCH4, IFITM10, WDR82,
TET3, IKZF4, CEP164, KMT2B, ZFAND5, PITHD1, RCBTB2, ACTN4, CMTM8, RIN3, DNM2, ZBTB4, FBRSL1, SUGP2, ZYX, RAI1, HNRNPUL1, GCOM1, DOCK10, RAC1, GGA1, SYMPK, ETV6, GPR157, KDM2A

Transcription factor: ZNF516 (zinc finger protein 516)
